# dihydrolipoyllysine-residue acetyltransferase activity

Organism: Escherichia coli K-12
Source: Gene Ontology annotations
Aspect: molecular function
Evidence codes: IBA biological aspect of ancestor; IDA direct assay; IEA electronic annotation; NAS non-traceable author statement

Catalysis of the reaction: N(6)-[(R)-dihydrolipoyl]-L-lysyl-[protein] + acetyl-CoA = N(6)-[(R)-S(8)-acetyldihydrolipoyl]-L-lysyl-[protein] + CoA.

Genes annotated directly (1):
- aceF (pyruvate dehydrogenase E2 subunit): enables, IDA PMID:12651118; IEA; IBA

Complexes and other annotated entities (1):
- Pyruvate dehydrogenase complex: enables, NAS PMID:12651118

Identifier: GO:0004742
Synonyms: dihydrolipoamide S-acetyltransferase activity
Parent terms: is a S-acetyltransferase activity; is a catalytic activity, acting on a protein
